positive regulation of microtubule nucleation
Mus musculus, Gene Ontology annotations

Any process that increases the rate, frequency or extent of microtubule nucleation. Microtubule nucleation is the 'de novo' formation of a microtubule, in which tubulin heterodimers form metastable oligomeric aggregates, some of which go on to support formation of a complete microtubule. Microtubule nucleation usually occurs from a specific site within a cell.

Identifier: GO:0090063
Parent terms: is a regulation of microtubule nucleation; is a positive regulation of microtubule polymerization
Regulates: positively regulates microtubule nucleation
Aspect: biological process
Evidence codes: IEA electronic annotation; ISO sequence orthology; ISS sequence or structural similarity

Genes annotated directly (4):
- Ckap5 (cytoskeleton associated protein 5): involved in, ISO
- Dctn1 (dynactin 1): involved in, ISS; IEA; ISO
- Mecp2 (methyl CpG binding protein 2): involved in, IEA; ISO
- Pde4dip (phosphodiesterase 4D interacting protein (myomegalin)): involved in, ISO

Genes annotated directly: involved in, ISS; ISO (4):
Git1, Hspa1a, Hspa1b, Pak1
